Ribosome biogenesis in eukaryotes
Caenorhabditis elegans, WormEnrichr library KEGG 2019

Set type: genes taking part in a curated pathway

Genes (81):
B0280.9, C05C8.5, C08B6.8, C48B6.2, C53H9.2, dkc-1, drsh-1, E02H1.6, eif-6, emg-1, F13H8.2, F30A10.9, F55F10.1, F55F8.3, fib-1, garr-1, H35B03.2, K10C3.5, kin-10, kin-3, mac-1, nath-10, ngp-1, nobh-1, nog-1,
nol-56, nol-58, nol-6, nola-3, nst-1, nxf-1, nxf-2, nxt-1, popl-1, popl-4, popl-5, popl-7, pqe-1, ran-1, rbm-28, riok-1, riok-2, rrn-1.1, rrn-1.2, rrn-2.1, rrn-3.1, rrn-4.1, rrn-4.10, rrn-4.11, rrn-4.12,
rrn-4.13, rrn-4.14, rrn-4.15, rrn-4.16, rrn-4.2, rrn-4.3, rrn-4.4, rrn-4.5, rrn-4.6, rrn-4.7, rrn-4.8, rrn-4.9, sbds-1, snu-13, T25G3.3, toe-1, utp-14, xpo-1, xrn-1, xrn-2, Y23H5B.5, Y45F10D.7, Y48A6B.3, Y53C12B.1, Y56A3A.33,
Y61A9LA.10, Y75B8A.7, ZC434.4, ZK1127.5, ZK632.14, ZK795.3
